# nutrient utilization: decreased

Organism: Candida albicans SC5314
Source: Candida Genome Database phenotype annotations

The ability to utilize specified substances as nutrients.

Genes whose perturbation gives this phenotype (3):
- SMF12 (divalent metal ion transporter): null, homozygous diploid, classical genetics, shows reduced uptake of manganese PMID:41059713
- SMF11: null, homozygous diploid, classical genetics, shows reduced uptake of manganese PMID:41059713
- CAALFM_C110200CA (uncharacterized protein): null, homozygous diploid, classical genetics, severely impaired uptake of the triamine spermidine PMID:41378910

Further genes annotated to more specific terms (2):
REP1 NGS1

Child terms with annotated genes: nutrient utilization: decreased (N-acetylglucosamine) (2)
